Organism: Candida albicans SC5314
Source: Gene Ontology annotations
Aspect: cellular component
Evidence codes: IBA biological aspect of ancestor

Genes annotated directly (1):
- FGR32 (Fgr32p): is active in, IBA

Further genes annotated to more specific terms (221):
SNX4 PHR2 CAALFM_C200490WA RET2 CAALFM_CR05700CA GPR1 HGT6 CDR2 CAALFM_C405790WA ERO1 CAALFM_CR03600CA CAALFM_CR03960CA UTR2 YPT52 CAALFM_C105320CA CHC1 HSP90 VPS54 ASC1 YKT6 CAALFM_C404800WA CAALFM_C111600WA SEC4 PGA63 CAALFM_C108340CA
ATC1 VAC8 NCE102 BMH1 ALS3 VPS41 CAALFM_C603520CA EMP46 APL2 SAP7 MIR1 YCK2 ENA21 CAALFM_C209930WA CDC42 CAALFM_C703970CA CRH11 DOP1 EMP70 VPS15 MP65 LKH1 CAALFM_C602180WA VPS16 CAALFM_C307130WA
ERP5 CAALFM_C110840CA PHM7 CRN1 HSE1 CAALFM_C200870WA YWP1 FAB1 CAALFM_CR08430WA PMA1 SEC27 PGA52 ALS6 CAALFM_C301720CA SEC21 GEF2 SAP10 SAP3 SLA2 VPS4 PLB1 ECM33 APL1 CAALFM_C207810WA CAALFM_C208160CA
NHX1 ABG1 GVP36 CAALFM_C500080CA YPT7 EMP24 RHO1 ALS9 TDH3 GSC1 PEP3 VPS33 CAALFM_C104340CA RIM20 VPS22 CAALFM_CR05310WA ALS5 FET34 VPS17 VPS23 CAALFM_C304360WA VPS35 CAALFM_C302080WA SAP9 SAP2
SEC26 ERV46 CAALFM_C406650WA SEC13 HGT1 CAALFM_C400590CA NEO1 XOG1 FLC1 SUN41 CAALFM_C105120WA YPT31 AGE1 SEC24 CAALFM_C104200CA CAALFM_C100320WA ALS4 CAALFM_CR10390WA BOI2 VPS8 ERV25 SAR1 SIT1 BGL2 TEP1
VTI1 GAP4 USO1 RAC1 PLB3 CAALFM_C107590CA PLB5 CTA1 PGA4 YPT72 RBE1 RBT4 CAALFM_C304780CA BUD7 APE2 CSU57 VPS36 CHS5 SNF7 CAALFM_C111920WA CAALFM_C405160CA PHR1 VPS53 APM1 CAALFM_C701660CA
MON2 HGT7 CAALFM_C402670WA CAALFM_C205290CA CAALFM_C503140CA CAALFM_CR03130WA CAALFM_C502830WA CAALFM_C302580CA ENT3 CHS3 ALS7 BRO1 CAALFM_C406770WA POR1 CAALFM_C210470CA CAALFM_C307280CA RHO3 EVP1 CAALFM_C102510WA YPT53 CAALFM_C203410WA CAALFM_CR04410WA CAALFM_C602720CA VPS28 APL4
VPS13 ALS1 PEP1 VPS3 CLC1 CAALFM_C202840CA CAALFM_CR07640CA CHS6 VPS24 GPD2 APL5 ENO1 CAALFM_C604370WA CAALFM_CR01080WA VPS52 PLB4.5 SUR7 CAALFM_C400420CA STV1 PEP8 FAA4 SSO2 CAALFM_C202800WA CAALFM_C504860CA MTS1
SAP8 VPS21 SEC2 SEC22 VPS27 ENT2 CAALFM_C700790WA SOD6 VPS9 SEC61 CDR1 SEC23 ALS2 VPS11 APM4 ARF3 HEX1 MSB2 VPS2 VPS34 CAALFM_C105980WA

GO term: vesicle
Any small, fluid-filled, spherical organelle enclosed by membrane.
Identifier: GO:0031982
Parent terms: is a membrane-bounded organelle
Child terms with annotated genes: vesicle membrane (63); intracellular vesicle (148); extracellular vesicle (77)
